Organism: Homo sapiens
Source: Probes & Drugs

Targets (6):
- RORC (RAR related orphan receptor C): biochemical pActivity 5.52
- HTT (huntingtin): biochemical pActivity 4.85
- AMPC: biochemical pActivity 5.3
- IAP: biochemical pActivity 5.84
- L3MBTL1 (L3MBTL histone methyl-lysine binding protein 1): biochemical pActivity 4.6
- NT5E (5'-nucleotidase ecto): biochemical pActivity 5.87

Compound: salinazid
